# pre-mRNA intronic binding

Organism: Saccharomyces cerevisiae S288C
Source: Gene Ontology annotations
Aspect: molecular function
Evidence codes: IDA direct assay; IPI physical interaction

Binding to an intronic sequence of a pre-messenger RNA (pre-mRNA).

Genes annotated directly (4):
- NAM2 (leucine--tRNA ligase NAM2): enables, IPI with COB (has input COB) PMID:11142386
- PET54 (Pet54p): enables, IDA PMID:18388132
- PRP8 (U4/U6-U5 snRNP complex subunit PRP8): enables, IDA PMID:23393194
- RPL7B (60S ribosomal protein uL30 RPL7B): enables, IDA (part of post-transcriptional regulation of gene expression; has input RPL7B) PMID:40744491

Identifier: GO:0097157
Synonyms: pre-messenger RNA intronic binding; pre-mRNA intron binding
Parent terms: is a pre-mRNA binding
